Organism: Homo sapiens
Source: miEAA, MNDR precursor

microRNAs (1):
- hsa-mir-378a

microRNA set: St segment elevation myocardial infarction
